ZNF728 (zinc finger protein 728)
Homo sapiens, ChEA3 tissue library, ovary

Content: genes co-expressed with the factor in samples of this tissue

Co-expressed genes (300):
ZNF679, RP3-401D24.1, TENT5D, LUZP4, GPRC6A, RGPD8, RP11-481N16.1, ATP13A5, RP11-294C11.8, CNTNAP5, OVCH1, OR4K5, PARGP1, IGKV1OR1-1, OR4F7P, OR52D1, TNP1, ANKRD20A1, OR4F3, OR52B4, PRAMEF27, GRXCR1, MTCO3P23, RP11-403I13.4, PLSCR5,
DEFB106B, CPO, FABP12, UNC5D, RP11-294C11.9, OR4Q3, AMBN, GYPB, RP11-294C11.1, RIT2, SEMG1, OR10K2, OR4C5, HFM1, OR9K2, OR2T4, FRMPD2B, DEFB108A, SPINK14, PPP1R3A, IGKV2-26, OR13C2, CHEK2P3, OR6K4P, KRTAP20-3,
OR2H1, OR6K3, CCDC179, ZNF733P, RP13-157F18.2, OR4C3, RP11-656G20.1, OR10J4, OR4N2, REXO1L2P, MORC1, IGKV2D-26, OR4F21, REG1B, OR2T2, SMG1P5, KIR3DL1, RP11-754I20.3, OR5H1, FAM106C, KRABD5P1, OR52J3, OR13C3, OR4F17, ADGRG4,
SPMIP7, FABP9, PTPN20, PTPN20CP, ZNF658B, UBTFL5, NF1P1, OR2M1P, TAS2R9, DEFB109A, SPATA31D4, ELAVL4, CH17-13I23.1, FRMD7, BPIFC, TRIM75, OVOS2P, CSN2, ANKRD30BP1, SLC9B1P2, ADAM7, SLC9C2, RP11-1396O13.14, RGPD3, POTEB2,
MROH9, OR4X1, NBPF25P, AC068279.3, UGT2B24P, OR10K1, TSBP1, OR52N1, MYO1H, TCP11X3P, TPTE2P3, OR4F8P, RGPD1, OR51A7, SPANXN4, CYLC1, RP11-163O19.10, OR6C75, OR12D1, DEFB109B, SLCO6A1, GOLGA6L6, OR10A5, LIPI, TPTE2,
RP11-597K23.1, CR848007.2, OR6C4, OR10G8, OR2T6, OR4K1, OR52E5, ADH5P4, PPIAL4F, OR1N2, CC2D2B, OR52B2, RP11-45D17.1, BMS1P2, NBPF6, WDR49, SPATA31D3, SULT1C3, OR1L4, GSTA12P, ODAM, UBTFL3, AC104389.32, CH17-264B6.4, OR13C9,
OR4F4, OR6C2, IFNA4, GLT6D1, ELSPBP1, LRRC37A4P, MUC17, RP11-368J21.3, OR8A1, AC093642.5, ANKRD20A8P, OR4B1, GUCY2F, OR10X1, BX072566.1, DNAH3, AMYP1, SDR16C6P, OR1A2, GABRR3, MGAM2, RP11-667F9.1, TNNI3K, LACRT, OR10J3,
CUBNP3, RGPD4, GSTA6P, TCP11X2, UGT2B28, ERVV-1, OR2T3, OR4H12P, UGT2B25P, RP11-96F8.1, OR2G6, CASP1P2, C18orf63, ZNF72BP, DEFB104B, RP11-626K17.5, UGT2B11, TPTE, OR1L1, OR2M3, UBTFL2, OR51G1, ZPBP, USP17L11, BP-2189O9.2,
UOX, DNAH12, LRRC72, OR2AK2, OR6C3, SI, SLC26A5, PLCZ1, POTEH, DAZL, NPSR1, SSU72L3, TARDBPP2, KIR3DP1, OR2T33, AC125634.1, BMS1P13, AMY2A, TRIM64C, PRAMEF33, ENTHD1, ZP2, NF1P2, SLC9B1P3, SLC9B1P4,
OR5K4, OR56A5, GOLGA8F, OR56B2, POTEB, RP11-72M10.2, CXorf51B, MUC7, DEFB104A, CT55, CTBP2P1, OR4C10P, DGAT2L6, YIPF7, OR51D1, POTEB3, DEFB108B, RP11-1378G18.1, TTC23L, ASAH2, ZNF658, RFX6, OR51F2, MCF2, OR2T5,
DNAH8, PDE6C, POTEG, MROH2B, WFDC6, TRIM51DP, ANKRD20A17P, RP11-294C11.11, SORCS3, SPAM1, OR10H4, OR10A3, GPR139, OR2T1, PRAMEF6, WDR64, DEFB105B, BMX, CLCA3P, BMS1P1, HNRNPCL2, DDX4, TRIM51G, SLC25A31, OR2W1,
SSX9P, SMR3A, ZC2HC1B, SLFN14, ADAD1, RP11-652G5.2, ANKFN1, GNAT3, C2orf78, DNAH6, BMS1P10, PRAMEF31P, TAS2R16, OR14C36, CTD-2299I21.1, SPAG11A, PATE1, OR51B6, EI24P2, NPIPB9, TMIGD1, SPINT4, RHAG, BMS1P3, KCNK18
